Organism: Homo sapiens
Source: MSigDB 2026.2.Hs, KEGG MEDICUS pathways

Members (6):
AFDN, NECTIN1, NECTIN2, NECTIN3, PVR, TIGIT

Gene set: KEGG_MEDICUS_REFERENCE_NECTIN3_INTERACTIONS
Pathway Definition from KEGG: (NECTIN1/2/3,NECL5,TIGIT) == NECTIN3 -> AFDN. NECTIN3 interactions. Pathway ID: N01951. Pathway type: Reference. Pathway class: nt06546 IgSF CAM signaling.
Exact source: N01951
